Organism: Homo sapiens
Source: Harmonizome dataset GeneRIF Biological Term Annotations
Set type: biological term
Association: gene-biological term associations from literature-supported statements describing functions of genes
Measurement: association by literature curation

Genes (12):
- ACKR1 (atypical chemokine receptor 1 (Duffy blood group))
- AKT1 (AKT serine/threonine kinase 1)
- CD63 (CD63 molecule)
- CFTR (CF transmembrane conductance regulator)
- CYP2A13 (cytochrome P450 family 2 subfamily A member 13)
- CYP3A5 (cytochrome P450 family 3 subfamily A member 5)
- DUSP2 (dual specificity phosphatase 2)
- ITGB3 (integrin subunit beta 3)
- MTHFR (methylenetetrahydrofolate reductase)
- PINK1 (PTEN induced kinase 1)
- PRKN (parkin RBR E3 ubiquitin protein ligase)
- PROM1 (prominin 1)

Gene list: incidences
